# Elevated expression in astrocyte (brain cell type)

Organism: Homo sapiens
Source: Human Protein Atlas

Genes (602):
- SCRIB: (cell type enhanced, 52.2 nCPM)
- PLXNB1: (cell type enhanced, 212.9 nCPM)
- EMID1: (cell type enhanced, 79.4 nCPM)
- FLNC: (cell type enhanced, 11.5 nCPM)
- FRMPD2 (FERM and PDZ domain containing 2): (cell type enhanced, 180.6 nCPM)
- DSC1: (cell type enhanced, 2.4 nCPM)
- ACKR3 (atypical chemokine receptor 3): (cell type enhanced, 66.2 nCPM)
- CYP4F12 (cytochrome P450 family 4 subfamily F member 12): (cell type enriched, 28.7 nCPM)
- INHBB: (cell type enhanced, 15.0 nCPM)
- SLC25A48: (cell type enhanced, 179.5 nCPM)
- USH1C: (cell type enhanced, 43.6 nCPM)
- CAMK2G: (cell type enhanced, 808.7 nCPM)
- CCDC163: (cell type enhanced, 23.7 nCPM)
- IGDCC4: (cell type enhanced, 57.7 nCPM)
- NCAN: (cell type enhanced, 209.1 nCPM)
- TTN: (cell type enhanced, 349.3 nCPM)
- IZUMO4: (cell type enhanced, 34.8 nCPM)
- C22orf31: (cell type enhanced, 1.6 nCPM)
- CHI3L1: (cell type enhanced, 49.0 nCPM)
- TRIM47 (tripartite motif containing 47): (cell type enhanced, 44.0 nCPM)
- MST1: (cell type enhanced, 20.9 nCPM)
- GSTM5: (group enriched, 21.0 nCPM)
- CDC14A: (cell type enhanced, 217.9 nCPM)
- CNGA3: (cell type enhanced, 11.5 nCPM)
- GSDMD: (group enriched, 22.6 nCPM)
- IGDCC3: (cell type enhanced, 53.2 nCPM)
- ABI3BP (ABI family member 3 binding protein): (cell type enhanced, 183.0 nCPM)
- GRTP1: (cell type enhanced, 26.5 nCPM)
- GLUD1: (cell type enhanced, 607.0 nCPM)
- CRB2: (cell type enhanced, 89.2 nCPM)
- FOXB1: (group enriched, 26.7 nCPM)
- RRAD: (group enriched, 21.6 nCPM)
- PFKFB2 (6-phosphofructo-2-kinase/fructose-2,6-biphosphatase 2): (cell type enhanced, 134.6 nCPM)
- FAH: (cell type enhanced, 23.9 nCPM)
- BCL6: (cell type enhanced, 355.9 nCPM)
- FKBP10: (cell type enhanced, 53.9 nCPM)
- TMEM238L: (cell type enhanced, 2.8 nCPM)
- VEGFA: (cell type enhanced, 127.8 nCPM)
- ADGRA3: (cell type enhanced, 471.8 nCPM)
- EMX2: (cell type enhanced, 55.1 nCPM)
- KCNJ10: (group enriched, 115.7 nCPM)
- GPRC5B: (cell type enhanced, 303.5 nCPM)
- JUN: (cell type enhanced, 239.9 nCPM)
- LRIG1 (leucine rich repeats and immunoglobulin like domains 1): (cell type enhanced, 665.7 nCPM)
- ELOVL2: (group enriched, 118.6 nCPM)
- ACSF2: (cell type enhanced, 48.2 nCPM)
- WNT7A: (cell type enhanced, 18.2 nCPM)
- ACOX2: (cell type enhanced, 19.4 nCPM)
- EFEMP2: (cell type enhanced, 32.9 nCPM)
- A2ML1: (cell type enhanced, 43.2 nCPM)
- EFEMP1: (group enriched, 630.9 nCPM)
- FAP: (cell type enhanced, 72.9 nCPM)
- TRIP6: (cell type enhanced, 34.0 nCPM)
- GLIS3: (group enriched, 1626.4 nCPM)
- TTC4: (cell type enhanced, 5.1 nCPM)
- SMAD9: (group enriched, 86.3 nCPM)
- NKAIN3: (cell type enhanced, 2147.3 nCPM)
- HAS2: (group enriched, 12.9 nCPM)
- SNORC: (cell type enhanced, 87.0 nCPM)
- GADD45B: (cell type enhanced, 126.0 nCPM)
- PIPOX: (cell type enhanced, 51.8 nCPM)
- SPX: (cell type enhanced, 30.1 nCPM)
- C9orf50: (group enriched, 3.5 nCPM)
- SLC5A12: (cell type enhanced, 6.4 nCPM)
- TESK2: (cell type enhanced, 2.4 nCPM)
- MT1G (metallothionein 1G): (group enriched, 63.2 nCPM)
- NRARP: (cell type enhanced, 64.2 nCPM)
- CDC42EP4: (cell type enhanced, 157.1 nCPM)
- IRX1: (group enriched, 14.2 nCPM)
- PHKG1: (group enriched, 62.4 nCPM)
- CDH20: (cell type enhanced, 2335.3 nCPM)
- EGFR: (cell type enhanced, 363.8 nCPM)
- HSD17B6: (group enriched, 22.5 nCPM)
- VANGL2: (cell type enhanced, 38.8 nCPM)
- ARSF: (cell type enhanced, 26.6 nCPM)
- ZNRF3: (cell type enhanced, 533.0 nCPM)
- SLC16A9: (group enriched, 179.0 nCPM)
- AHCYL1: (cell type enhanced, 764.5 nCPM)
- APOC1: (group enriched, 54.1 nCPM)
- CLU: (cell type enhanced, 1942.6 nCPM)
- EVC2 (EvC ciliary complex subunit 2): (group enriched, 30.2 nCPM)
- SLC6A9: (cell type enhanced, 47.8 nCPM)
- FEZF1 (FEZ family zinc finger 1): (cell type enhanced, 1.8 nCPM)
- GYG2: (cell type enhanced, 107.8 nCPM)
- ABLIM1: (cell type enhanced, 1712.6 nCPM)
- SAMD11: (cell type enhanced, 26.2 nCPM)
- SLC15A5: (group enriched, 12.3 nCPM)
- S100A2: (cell type enriched, 5.6 nCPM)
- PYGM: (group enriched, 63.4 nCPM)
- NDP: (cell type enhanced, 36.7 nCPM)
- ADGRV1: (group enriched, 2313.8 nCPM)
- SIX5: (group enriched, 12.8 nCPM)
- PLIN5: (cell type enhanced, 56.0 nCPM)
- GPAM: (cell type enriched, 128.7 nCPM)
- ADGRG1: (cell type enhanced, 150.0 nCPM)
- PLCD1: (cell type enhanced, 47.4 nCPM)
- CERS1 (ceramide synthase 1): (cell type enhanced, 492.2 nCPM)
- ITPRID1: (cell type enriched, 136.1 nCPM)
- HSPB8: (group enriched, 334.5 nCPM)
- FGF11: (cell type enhanced, 17.9 nCPM)
- LTF: (group enriched, 5.9 nCPM)
- SDC4: (cell type enriched, 253.3 nCPM)
- CASTOR1: (cell type enhanced, 21.5 nCPM)
- TST: (cell type enhanced, 20.1 nCPM)
- ETNPPL: (group enriched, 542.6 nCPM)
- THSD1: (group enriched, 28.8 nCPM)
- HHATL: (group enriched, 61.7 nCPM)
- TLCD1: (group enriched, 7.4 nCPM)
- PLXNB3 (plexin B3): (cell type enhanced, 62.5 nCPM)
- SELENBP1: (cell type enhanced, 46.7 nCPM)
- PGAM2: (cell type enhanced, 17.0 nCPM)
- GPT: (group enriched, 36.4 nCPM)
- MAPK4: (cell type enhanced, 509.5 nCPM)
- ENTPD2: (group enriched, 63.0 nCPM)
- CCDC190: (group enriched, 30.8 nCPM)
- NKAIN4: (group enriched, 134.3 nCPM)
- S100A13: (cell type enhanced, 60.9 nCPM)
- NUPR1: (group enriched, 55.6 nCPM)
- MYH15: (cell type enhanced, 30.6 nCPM)
- GNA14: (cell type enhanced, 291.4 nCPM)
- F3: (cell type enhanced, 248.5 nCPM)
- ZC3H12A: (cell type enhanced, 4.2 nCPM)
- MMD2: (cell type enhanced, 318.4 nCPM)
- ACSS3: (group enriched, 268.8 nCPM)
- CHST6: (cell type enhanced, 28.7 nCPM)
- RHOB: (cell type enhanced, 390.1 nCPM)
- COL5A3: (cell type enhanced, 404.1 nCPM)
- VSX1: (group enriched, 14.8 nCPM)
- S1PR1: (group enriched, 43.8 nCPM)
- TNNT1: (cell type enhanced, 5.5 nCPM)
- PAQR6: (cell type enhanced, 59.6 nCPM)
- PON3: (group enriched, 46.1 nCPM)
- MEIKIN: (cell type enhanced, 173.7 nCPM)
- PLIN1 (perilipin 1): (cell type enhanced, 11.2 nCPM)
- RLBP1: (group enriched, 17.1 nCPM)
- RASD1: (cell type enhanced, 82.2 nCPM)
- C2orf72: (cell type enhanced, 269.8 nCPM)
- RENBP: (cell type enhanced, 19.5 nCPM)
- HORMAD2: (group enriched, 9.0 nCPM)
- HIF3A: (group enriched, 545.2 nCPM)
- PADI2 (peptidyl arginine deiminase 2): (cell type enhanced, 118.2 nCPM)
- ENHO (energy homeostasis associated): (cell type enhanced, 98.6 nCPM)
- MGST1: (cell type enhanced, 527.2 nCPM)
- GSDMC (gasdermin C): (cell type enhanced, 2.9 nCPM)
- FAM180B (family with sequence similarity 180 member B): (cell type enhanced, 3.0 nCPM)
- TJP2: (cell type enhanced, 211.9 nCPM)
- ATP13A5: (cell type enhanced, 70.7 nCPM)
- ANGPTL4: (cell type enriched, 249.2 nCPM)
- F2RL2: (group enriched, 3.2 nCPM)
- FAM167A: (cell type enhanced, 39.3 nCPM)
- WNT9B: (group enriched, 6.6 nCPM)
- APLN: (cell type enhanced, 12.8 nCPM)
- PPP1R3C: (cell type enriched, 147.8 nCPM)
- LCNL1 (lipocalin like 1): (cell type enhanced, 183.5 nCPM)
- IGFN1: (cell type enhanced, 23.6 nCPM)
- ADHFE1: (cell type enhanced, 87.6 nCPM)
- THBS2: (group enriched, 68.5 nCPM)
- CTSH: (cell type enhanced, 68.3 nCPM)
- SLC1A3: (cell type enhanced, 2138.5 nCPM)
- CNTFR: (cell type enhanced, 80.2 nCPM)
- SLC44A3 (solute carrier family 44 member 3): (cell type enhanced, 57.9 nCPM)
- TPPP2: (cell type enhanced, 1.2 nCPM)
- SCARA3: (cell type enhanced, 163.0 nCPM)
- FSTL3: (cell type enhanced, 63.0 nCPM)
- HPDL: (cell type enhanced, 3.0 nCPM)
- SBSPON: (group enriched, 18.7 nCPM)
- SMOX: (cell type enhanced, 91.6 nCPM)
- SOX9: (cell type enhanced, 193.5 nCPM)
- SLC13A5: (group enriched, 36.0 nCPM)
- MTSS2: (cell type enhanced, 275.9 nCPM)
- PHKA1: (cell type enhanced, 187.6 nCPM)
- TTYH1: (cell type enhanced, 419.0 nCPM)
- PPP1R1B: (group enriched, 59.8 nCPM)
- LAMA1: (cell type enhanced, 293.5 nCPM)
- CPSF4L: (cell type enhanced, 1.1 nCPM)
- HES5: (group enriched, 89.0 nCPM)
- NTRK2: (cell type enhanced, 2595.8 nCPM)
- POU4F1 (POU class 4 homeobox 1): (group enriched, 2.9 nCPM)
- TP53BP2: (cell type enhanced, 121.7 nCPM)
- SLC15A2: (cell type enhanced, 211.2 nCPM)
- PON2: (cell type enhanced, 456.4 nCPM)
- ANOS1: (cell type enhanced, 259.9 nCPM)
- MGAM: (cell type enhanced, 29.6 nCPM)
- SDS: (group enriched, 42.6 nCPM)
- SAPCD1: (cell type enhanced, 9.9 nCPM)
- MT1X: (cell type enhanced, 54.6 nCPM)
- PSAT1: (cell type enhanced, 114.5 nCPM)
- GRAMD1C: (cell type enhanced, 343.5 nCPM)
- NTSR2: (cell type enriched, 65.2 nCPM)
- SERPINI2: (group enriched, 287.9 nCPM)
- TMEM225B: (cell type enhanced, 3.4 nCPM)
- ABHD1: (cell type enhanced, 7.9 nCPM)
- APOE: (cell type enhanced, 1133.9 nCPM)
- DAO: (group enriched, 47.9 nCPM)
- TRIB1: (cell type enhanced, 16.6 nCPM)
- ACBD7: (cell type enhanced, 31.9 nCPM)
- LPAR4: (cell type enhanced, 22.6 nCPM)
- CRYAB: (cell type enhanced, 484.0 nCPM)
- GDPD2: (cell type enhanced, 21.5 nCPM)
- ERBB2 (erb-b2 receptor tyrosine kinase 2): (group enriched, 27.0 nCPM)
- MOGAT1: (cell type enhanced, 15.1 nCPM)
- PDK4: (cell type enhanced, 151.4 nCPM)
- EVC (EvC ciliary complex subunit 1): (cell type enhanced, 30.8 nCPM)
- FAM107A: (group enriched, 119.9 nCPM)
- CSRP1: (group enriched, 186.7 nCPM)
- PIK3C2G: (cell type enhanced, 25.4 nCPM)
- HILPDA: (cell type enhanced, 60.7 nCPM)
- SNTA1: (cell type enhanced, 185.2 nCPM)
- KCTD15 (potassium channel tetramerization domain containing 15): (cell type enhanced, 73.0 nCPM)
- BMPR1B: (group enriched, 814.4 nCPM)
- ARMC12: (cell type enhanced, 5.3 nCPM)
- PFKFB3: (cell type enhanced, 401.0 nCPM)
- HEPN1: (group enriched, 145.3 nCPM)
- SREBF1: (cell type enhanced, 162.4 nCPM)
- LRRC8A (leucine rich repeat containing 8 VRAC subunit A): (group enriched, 91.0 nCPM)
- PPDPFL: (cell type enhanced, 1.0 nCPM)
- INPPL1 (inositol polyphosphate phosphatase like 1): (cell type enhanced, 76.3 nCPM)
- EHHADH: (cell type enhanced, 41.7 nCPM)
- GMPR: (cell type enhanced, 201.4 nCPM)
- PTCHD1: (cell type enhanced, 142.9 nCPM)
- CCDC198: (cell type enhanced, 10.0 nCPM)
- TMEM229A (transmembrane protein 229A): (cell type enhanced, 9.4 nCPM)
- IL17RC: (cell type enhanced, 37.4 nCPM)
- MYBPC1: (cell type enriched, 136.3 nCPM)
- SERPINE2: (cell type enhanced, 364.2 nCPM)
- MAT2A: (cell type enhanced, 261.4 nCPM)
- IRAG1: (cell type enhanced, 217.4 nCPM)
- KIAA1755: (cell type enhanced, 166.6 nCPM)
- SRPX: (cell type enhanced, 118.8 nCPM)
- TFAP2C: (group enriched, 3.4 nCPM)
- CAPN2: (cell type enhanced, 177.1 nCPM)
- OSGIN2: (cell type enhanced, 101.5 nCPM)
- P2RY2: (cell type enhanced, 1.3 nCPM)
- CABLES1: (cell type enhanced, 528.5 nCPM)
- EYA2: (cell type enhanced, 352.0 nCPM)
- DBX2: (group enriched, 25.6 nCPM)
- MLC1 (modulator of VRAC current 1): (group enriched, 160.8 nCPM)
- TPD52L1: (cell type enhanced, 383.5 nCPM)
- ASB4: (cell type enhanced, 7.6 nCPM)
- PHEX: (cell type enhanced, 32.1 nCPM)
- TSC22D4: (cell type enhanced, 243.3 nCPM)
- SPATA3: (cell type enhanced, 3.5 nCPM)
- PPP1R3G: (cell type enhanced, 3.1 nCPM)
- CARMIL1: (cell type enhanced, 914.3 nCPM)
- CCDC141: (group enriched, 39.0 nCPM)
- HEPH: (group enriched, 120.4 nCPM)
- HEY2: (cell type enhanced, 79.8 nCPM)
- CLEC18C: (cell type enhanced, 2.0 nCPM)
- MASP1: (cell type enhanced, 114.5 nCPM)
- GSN: (group enriched, 235.7 nCPM)
- C19orf18 (chromosome 19 open reading frame 18): (cell type enhanced, 41.2 nCPM)
- TBX6: (cell type enhanced, 6.0 nCPM)
- PRSS35: (cell type enhanced, 8.7 nCPM)
- RANBP3L: (cell type enhanced, 466.6 nCPM)
- SOX2: (cell type enhanced, 2.2 nCPM)
- ADAMTSL5 (ADAMTS like 5): (group enriched, 4.0 nCPM)
- DDAH2: (group enriched, 25.2 nCPM)
- GLI2: (group enriched, 104.4 nCPM)
- HK2: (group enriched, 38.2 nCPM)
- RASSF4: (cell type enhanced, 223.0 nCPM)
- CPAMD8: (cell type enriched, 206.5 nCPM)
- OSBPL11 (oxysterol binding protein like 11): (cell type enhanced, 230.7 nCPM)
- ALDH7A1: (cell type enhanced, 240.8 nCPM)
- EML3 (EMAP like 3): (cell type enhanced, 29.6 nCPM)
- TMEM176A: (cell type enhanced, 13.9 nCPM)
- SPON1: (cell type enhanced, 662.9 nCPM)
- RGL3: (cell type enhanced, 35.9 nCPM)
- KCNE5: (group enriched, 7.8 nCPM)
- ALDH1A1: (group enriched, 398.2 nCPM)
- CHI3L2: (group enriched, 3.0 nCPM)
- RGR: (group enriched, 22.7 nCPM)
- PNMT: (cell type enhanced, 13.0 nCPM)
- KLKB1: (cell type enhanced, 107.4 nCPM)
- ALDH1L1: (group enriched, 192.7 nCPM)
- COL27A1: (group enriched, 121.5 nCPM)
- OTX1: (cell type enhanced, 7.6 nCPM)
- MYLK: (cell type enhanced, 141.2 nCPM)
- MMP28: (group enriched, 99.0 nCPM)
- MT1M: (cell type enhanced, 116.1 nCPM)
- KCNU1: (cell type enhanced, 5.1 nCPM)
- PLEKHA7: (group enriched, 194.4 nCPM)
- PLPP3: (cell type enhanced, 313.9 nCPM)
- KIF7: (cell type enhanced, 31.7 nCPM)
- AMER2: (group enriched, 131.4 nCPM)
- DAAM2: (group enriched, 787.1 nCPM)
- CBS: (group enriched, 4.8 nCPM)
- SRPX2: (group enriched, 80.4 nCPM)
- CAPN9: (group enriched, 5.1 nCPM)
- S100A14: (cell type enriched, 2.2 nCPM)
- RHBDF1: (group enriched, 17.5 nCPM)
- ACOT11 (acyl-CoA thioesterase 11): (cell type enhanced, 368.9 nCPM)
- PLA2G5: (cell type enhanced, 35.1 nCPM)
- LIFR: (cell type enhanced, 876.6 nCPM)
- ENSG00000285082: (cell type enhanced, 447.7 nCPM)
- SEMA3B: (cell type enhanced, 102.4 nCPM)
- SFXN5: (group enriched, 714.4 nCPM)
- CYP21A2: (cell type enhanced, 2.3 nCPM)
- RORB: (group enriched, 417.3 nCPM)
- TTPA: (group enriched, 129.0 nCPM)
- HPSE2: (group enriched, 2414.9 nCPM)
- WT1: (cell type enhanced, 1.2 nCPM)
- PIRT (phosphoinositide interacting regulator of transient receptor potential channels): (group enriched, 46.9 nCPM)
- PDPN: (group enriched, 19.5 nCPM)
- ITGB4 (integrin subunit beta 4): (group enriched, 182.1 nCPM)
- IL12A: (cell type enhanced, 3.1 nCPM)
- PAX6: (group enriched, 89.5 nCPM)
- TGM5: (group enriched, 4.3 nCPM)
- RFX2 (regulatory factor X2): (group enriched, 263.7 nCPM)
- WWC1: (cell type enhanced, 393.8 nCPM)
- PEBP4: (cell type enhanced, 97.3 nCPM)
- PHF21B: (cell type enhanced, 261.2 nCPM)
- ABCA1: (cell type enhanced, 485.5 nCPM)
- SORBS1: (cell type enhanced, 2090.0 nCPM)
- MT3 (metallothionein 3): (cell type enhanced, 447.5 nCPM)
- POU3F2: (cell type enhanced, 119.2 nCPM)
- GSTM2: (cell type enhanced, 16.8 nCPM)
- ANKDD1A: (group enriched, 344.6 nCPM)
- LGI4: (cell type enhanced, 127.3 nCPM)
- TBX5: (cell type enhanced, 2.8 nCPM)
- TNIK: (cell type enhanced, 2303.9 nCPM)
- EPOR: (cell type enhanced, 24.6 nCPM)
- FADS2: (cell type enhanced, 188.6 nCPM)
- ENSG00000285283: (group enriched, 7.4 nCPM)
- CYP4F11: (group enriched, 20.8 nCPM)
- SLC7A2: (cell type enhanced, 94.1 nCPM)
- MTTP: (group enriched, 14.8 nCPM)
- GPR143: (cell type enhanced, 22.4 nCPM)
- EYA1: (group enriched, 360.1 nCPM)
- SLC51B: (group enriched, 6.1 nCPM)
- TIMP3: (group enriched, 413.9 nCPM)
- CACHD1: (cell type enhanced, 655.8 nCPM)
- PHYHD1: (cell type enhanced, 88.8 nCPM)
- DPYSL3: (cell type enhanced, 336.9 nCPM)
- SSPN: (cell type enhanced, 122.1 nCPM)
- SLCO1C1: (cell type enhanced, 274.4 nCPM)
- LIX1: (group enriched, 63.8 nCPM)
- MT1H: (group enriched, 7.2 nCPM)
- IGSF1 (immunoglobulin superfamily member 1): (cell type enhanced, 23.0 nCPM)
- TNFAIP6: (group enriched, 12.4 nCPM)
- PRDM16: (cell type enhanced, 195.6 nCPM)
- ACSS1 (acyl-CoA synthetase short chain family member 1): (cell type enhanced, 315.6 nCPM)
- MT1E: (cell type enhanced, 208.0 nCPM)
- PITPNC1: (cell type enhanced, 2614.2 nCPM)
- FXYD1: (cell type enhanced, 122.7 nCPM)
- SOX21: (group enriched, 14.1 nCPM)
- SERPINA3: (cell type enriched, 21.9 nCPM)
- IL33: (cell type enhanced, 86.9 nCPM)
- CD109: (group enriched, 107.9 nCPM)
- C1QTNF8: (group enriched, 4.8 nCPM)
- PMP2: (group enriched, 203.9 nCPM)
- S100A1: (group enriched, 91.3 nCPM)
- RGMA: (group enriched, 412.6 nCPM)
- CCDC80: (cell type enhanced, 50.5 nCPM)
- PLIN4 (perilipin 4): (group enriched, 21.7 nCPM)
- DPP10: (cell type enhanced, 10556.8 nCPM)
- GINS3: (cell type enhanced, 307.9 nCPM)
- TSPAN6: (cell type enhanced, 32.6 nCPM)
- COL16A1: (cell type enhanced, 180.3 nCPM)
- BCAR3: (cell type enhanced, 259.7 nCPM)
- CLDN10: (group enriched, 85.3 nCPM)
- PRRX1: (group enriched, 313.6 nCPM)
- ACSL6: (cell type enhanced, 4.6 nCPM)
- MICALL2: (cell type enhanced, 157.1 nCPM)
- LCTL: (cell type enhanced, 4.8 nCPM)
- SLC39A11: (cell type enhanced, 767.7 nCPM)
- KLF15: (cell type enhanced, 37.9 nCPM)
- LRP4: (cell type enhanced, 176.6 nCPM)
- ATP13A4: (group enriched, 686.2 nCPM)
- RGS20: (cell type enhanced, 210.1 nCPM)
- GPR37L1: (cell type enhanced, 161.2 nCPM)
- ENDOU: (cell type enhanced, 3.4 nCPM)
- EGLN3: (cell type enhanced, 202.0 nCPM)
- AMZ2: (cell type enhanced, 432.5 nCPM)
- PRLHR: (cell type enhanced, 7.9 nCPM)
- MRAS: (cell type enhanced, 198.1 nCPM)
- DCLK2: (cell type enhanced, 1768.4 nCPM)
- GLI3: (cell type enhanced, 487.7 nCPM)
- CASP7: (group enriched, 25.6 nCPM)
- RAPGEF3: (cell type enhanced, 133.9 nCPM)
- STOX1: (group enriched, 132.4 nCPM)
- GASK1A: (cell type enhanced, 27.5 nCPM)
- DDIT4: (cell type enhanced, 315.6 nCPM)
- RAB34: (cell type enhanced, 54.7 nCPM)
- ARHGEF4: (cell type enhanced, 766.9 nCPM)
- SLC7A11: (group enriched, 553.7 nCPM)
- LYVE1: (group enriched, 56.5 nCPM)
- FAS: (group enriched, 31.2 nCPM)
- HNF4G: (cell type enhanced, 79.3 nCPM)
- TP53: (cell type enhanced, 44.6 nCPM)
- LGR6: (cell type enhanced, 74.0 nCPM)
- FAM181A: (group enriched, 11.6 nCPM)
- APOC4 (apolipoprotein C4): (cell type enhanced, 1.3 nCPM)
- PACSIN3: (cell type enhanced, 8.8 nCPM)
- KCNJ16: (group enriched, 74.6 nCPM)
- SLC4A4: (cell type enhanced, 1523.4 nCPM)
- LHFPL1: (cell type enhanced, 17.0 nCPM)
- OAF (out at first homolog): (cell type enhanced, 78.3 nCPM)
- SH3BP2: (group enriched, 94.9 nCPM)
- ATP1B2: (cell type enhanced, 398.8 nCPM)
- SLC25A33: (cell type enhanced, 173.0 nCPM)
- GRHL3: (group enriched, 4.2 nCPM)
- NDRG2: (group enriched, 433.8 nCPM)
- OGFRL1: (cell type enhanced, 408.4 nCPM)
- ARHGEF26: (group enriched, 375.8 nCPM)
- PLCD3 (phospholipase C delta 3): (cell type enhanced, 67.5 nCPM)
- ALDH4A1: (cell type enhanced, 37.6 nCPM)
- YOD1 (YOD1 deubiquitinase): (cell type enhanced, 45.6 nCPM)
- HES1: (group enriched, 200.3 nCPM)
- CYP4F3: (cell type enriched, 36.8 nCPM)
- B4GALNT4: (cell type enhanced, 208.7 nCPM)
- PBXIP1: (cell type enhanced, 119.8 nCPM)
- PSD2: (cell type enhanced, 321.9 nCPM)
- ADAMTS7: (group enriched, 5.4 nCPM)
- ATP1A4: (cell type enhanced, 6.2 nCPM)
- C1orf198: (cell type enhanced, 109.8 nCPM)
- SPARCL1: (cell type enhanced, 1412.7 nCPM)
- BMP7: (cell type enhanced, 132.9 nCPM)
- SLC14A1: (cell type enriched, 756.9 nCPM)
- IL17D: (cell type enhanced, 114.6 nCPM)
- BIRC7: (cell type enhanced, 2.4 nCPM)
- ADCY8: (cell type enhanced, 652.9 nCPM)
- C16orf96: (cell type enhanced, 8.8 nCPM)
- RFX4: (group enriched, 1093.3 nCPM)
- AQP1: (group enriched, 220.1 nCPM)
- NTN5 (netrin 5): (cell type enhanced, 9.4 nCPM)
- ANXA8: (cell type enhanced, 1.1 nCPM)
- DRC11: (cell type enhanced, 457.2 nCPM)
- ADAMTS9: (cell type enhanced, 283.4 nCPM)
- NBPF19: (cell type enhanced, 26.3 nCPM)
- AMOT: (cell type enhanced, 101.7 nCPM)
- NFATC4: (group enriched, 51.7 nCPM)
- DIPK1C: (group enriched, 42.2 nCPM)
- ASPNAT: (cell type enhanced, 175.8 nCPM)
- GJA1: (group enriched, 592.6 nCPM)
- SALL3: (cell type enhanced, 63.0 nCPM)
- GEM: (group enriched, 63.4 nCPM)
- POU2AF3: (cell type enhanced, 22.4 nCPM)
- AGT (angiotensinogen): (group enriched, 277.4 nCPM)
- C4B (complement C4B (Chido/Rodgers blood group)): (cell type enhanced, 1.4 nCPM)
- ENSG00000249240: (cell type enhanced, 70.1 nCPM)
- CSGALNACT1: (cell type enhanced, 893.1 nCPM)
- LMAN1L: (cell type enhanced, 2.1 nCPM)
- ITGA7: (cell type enhanced, 157.8 nCPM)
- NHSL1: (cell type enhanced, 944.8 nCPM)
- DOCK7 (dedicator of cytokinesis 7): (cell type enhanced, 667.1 nCPM)
- PLD2: (cell type enhanced, 38.4 nCPM)
- ADCY2 (adenylate cyclase 2): (cell type enhanced, 1868.4 nCPM)
- FGD6: (group enriched, 122.1 nCPM)
- SLC6A11: (group enriched, 449.0 nCPM)
- PAPLN: (cell type enhanced, 159.3 nCPM)
- SLC25A35: (cell type enhanced, 13.3 nCPM)
- LHX2 (LIM homeobox 2): (group enriched, 40.2 nCPM)
- EZR: (group enriched, 190.9 nCPM)
- TMC1: (cell type enhanced, 48.1 nCPM)
- EDNRB: (group enriched, 449.1 nCPM)
- APLNR: (cell type enriched, 62.1 nCPM)
- LPIN1: (cell type enhanced, 450.0 nCPM)
- SH3PXD2B: (cell type enhanced, 243.2 nCPM)
- KCNN3 (potassium calcium-activated channel subfamily N member 3): (cell type enhanced, 617.3 nCPM)
- GRIN2C: (cell type enhanced, 133.3 nCPM)
- FGFR3: (group enriched, 516.1 nCPM)
- ENTREP1 (endosomal transmembrane epsin interactor 1): (cell type enriched, 743.8 nCPM)
- ACSBG1: (group enriched, 420.1 nCPM)
- GRAMD2B: (cell type enhanced, 885.9 nCPM)
- WIF1: (cell type enhanced, 144.6 nCPM)
- FOS: (group enriched, 259.9 nCPM)
- NOTCH1 (notch receptor 1): (cell type enhanced, 88.9 nCPM)
- P2RY1: (group enriched, 47.6 nCPM)
- SHROOM3: (cell type enhanced, 589.8 nCPM)
- NPAS3: (cell type enhanced, 6385.7 nCPM)
- SLC7A10: (group enriched, 67.4 nCPM)
- RPE65: (group enriched, 24.9 nCPM)
- CD38: (group enriched, 240.4 nCPM)
- MRO: (cell type enhanced, 50.0 nCPM)
- TPSD1 (tryptase delta 1): (group enriched, 2.0 nCPM)
- PLOD2: (cell type enhanced, 241.5 nCPM)
- MT2A: (cell type enhanced, 782.5 nCPM)
- SLC1A2: (cell type enriched, 5025.1 nCPM)
- LRAT: (group enriched, 62.5 nCPM)
- SLC28A1: (cell type enhanced, 7.2 nCPM)
- ATOH8: (group enriched, 18.2 nCPM)
- GATA1: (cell type enhanced, 1.2 nCPM)
- STON2: (cell type enhanced, 429.3 nCPM)
- CHST14: (group enriched, 2.9 nCPM)
- ID2: (cell type enhanced, 370.6 nCPM)
- ANGPTL3: (cell type enhanced, 1.4 nCPM)
- GALNT15: (group enriched, 165.9 nCPM)
- RASL12 (RAS like family 12): (group enriched, 109.5 nCPM)
- OTOG: (cell type enhanced, 2.3 nCPM)
- LRRC3B: (cell type enhanced, 382.8 nCPM)
- ANKFN1: (cell type enhanced, 507.6 nCPM)
- TMPRSS3: (group enriched, 5.2 nCPM)
- SLC1A4: (cell type enhanced, 152.3 nCPM)
- ENSG00000251184: (cell type enhanced, 3.5 nCPM)
- BTBD17: (cell type enhanced, 11.5 nCPM)
- AEBP1: (group enriched, 112.8 nCPM)
- TRPV3: (cell type enhanced, 10.0 nCPM)
- ITPKB: (cell type enhanced, 600.5 nCPM)
- RASSF10: (group enriched, 2.1 nCPM)
- MEGF10: (cell type enhanced, 343.9 nCPM)
- MSI2: (cell type enhanced, 1911.3 nCPM)
- ABCC3 (ATP binding cassette subfamily C member 3): (group enriched, 7.7 nCPM)
- TNC: (cell type enriched, 995.4 nCPM)
- DHRS3: (group enriched, 70.8 nCPM)
- BHLHE40: (cell type enhanced, 147.5 nCPM)
- PREX2: (cell type enhanced, 1101.8 nCPM)
- PLEKHB1: (cell type enhanced, 75.1 nCPM)
- UQCRHL: (cell type enhanced, 6.9 nCPM)
- NOTUM: (cell type enhanced, 8.1 nCPM)
- NPL: (cell type enhanced, 523.2 nCPM)
- GADD45G: (cell type enhanced, 33.3 nCPM)
- BCL6-AS1: (cell type enhanced, 6.9 nCPM)
- YAP1: (group enriched, 275.7 nCPM)
- CD44: (cell type enhanced, 403.2 nCPM)
- C16orf89 (chromosome 16 open reading frame 89): (group enriched, 31.8 nCPM)
- NBPF26: (cell type enhanced, 32.8 nCPM)
- LCN12: (cell type enhanced, 45.5 nCPM)
- TMPRSS5: (group enriched, 40.7 nCPM)
- TNFSF13: (cell type enhanced, 25.8 nCPM)
- TRIL: (group enriched, 81.9 nCPM)
- TOB1: (cell type enhanced, 181.4 nCPM)
- SMO: (group enriched, 55.6 nCPM)
- RCN3: (group enriched, 6.4 nCPM)
- IL20RA: (cell type enhanced, 21.3 nCPM)
- OPLAH: (cell type enhanced, 30.9 nCPM)
- WFS1 (wolframin ER transmembrane glycoprotein): (cell type enhanced, 86.9 nCPM)
- ADM: (group enriched, 96.0 nCPM)
- CST3 (cystatin C): (cell type enhanced, 982.6 nCPM)
- MYORG: (cell type enhanced, 32.1 nCPM)
- MT1F: (group enriched, 39.9 nCPM)
- GPT2: (cell type enhanced, 128.8 nCPM)
- AIFM3: (cell type enhanced, 15.4 nCPM)
- PIEZO1: (cell type enhanced, 44.5 nCPM)
- HMGA2: (cell type enhanced, 11.4 nCPM)
- PON1: (group enriched, 15.4 nCPM)
- GLUL: (cell type enhanced, 466.7 nCPM)
- RHOBTB3: (cell type enhanced, 303.8 nCPM)
- UNC5CL: (cell type enhanced, 3.7 nCPM)
- SASH1: (cell type enhanced, 873.5 nCPM)
- ID4: (group enriched, 323.8 nCPM)
- GPC5: (cell type enhanced, 5083.9 nCPM)
- IL17RB: (group enriched, 53.1 nCPM)
- AGMO: (cell type enhanced, 49.2 nCPM)
- ACACB: (cell type enhanced, 297.7 nCPM)
- HEPACAM: (group enriched, 266.7 nCPM)
- SYTL4: (cell type enhanced, 145.5 nCPM)
- PAMR1: (group enriched, 737.2 nCPM)
- DDR1: (cell type enhanced, 116.1 nCPM)
- RYR3: (cell type enhanced, 1827.7 nCPM)
- NR2E1: (group enriched, 15.9 nCPM)
- ASAP3: (cell type enhanced, 90.4 nCPM)
- RASA4: (cell type enhanced, 18.6 nCPM)
- AQP6: (cell type enriched, 17.8 nCPM)
- OR6J1: (cell type enhanced, 2.9 nCPM)
- PDLIM4: (group enriched, 20.6 nCPM)
- PRDX6: (cell type enhanced, 162.2 nCPM)
- DTNA (dystrobrevin alpha): (cell type enhanced, 3777.2 nCPM)
- RHPN1: (cell type enhanced, 102.1 nCPM)
- COPZ2: (group enriched, 9.9 nCPM)
- GAREM2: (group enriched, 57.2 nCPM)
- BAG3: (cell type enhanced, 92.5 nCPM)
- HP: (group enriched, 2.3 nCPM)
- FXYD3: (cell type enhanced, 4.5 nCPM)
- PRODH: (group enriched, 13.8 nCPM)
- FSTL1: (group enriched, 99.4 nCPM)
- WDR49: (group enriched, 615.9 nCPM)
- GJB6: (group enriched, 82.3 nCPM)
- MARCHF3: (cell type enhanced, 430.3 nCPM)
- MT1A: (cell type enhanced, 2.4 nCPM)
- GRIFIN: (cell type enriched, 1.9 nCPM)
- ZFP36L1: (cell type enhanced, 449.5 nCPM)
- PRSS50: (cell type enhanced, 3.0 nCPM)
- BOC: (cell type enhanced, 186.4 nCPM)
- GAN: (cell type enhanced, 323.3 nCPM)
- LFNG: (group enriched, 57.6 nCPM)
- ID3: (cell type enhanced, 227.3 nCPM)
- NAA11: (group enriched, 81.9 nCPM)
- ROBO3: (cell type enhanced, 65.4 nCPM)
- PLSCR4 (phospholipid scramblase 4): (group enriched, 239.6 nCPM)
- MROH7: (group enriched, 5.0 nCPM)
- BBOX1: (group enriched, 172.2 nCPM)
- AQP4 (aquaporin 4): (cell type enhanced, 951.4 nCPM)
- SPACDR: (cell type enhanced, 35.9 nCPM)
- ANO8: (cell type enhanced, 118.5 nCPM)
- MEOX2: (group enriched, 17.7 nCPM)
- SLC22A6: (cell type enhanced, 31.6 nCPM)
- GFAP: (cell type enriched, 1723.3 nCPM)
- BAMBI: (group enriched, 25.7 nCPM)
- FIBIN: (group enriched, 28.8 nCPM)
- FBXL7: (cell type enhanced, 1466.4 nCPM)
- TCF7L1: (group enriched, 241.7 nCPM)
- IRX3 (iroquois homeobox 3): (cell type enhanced, 17.9 nCPM)
- SLC25A18: (cell type enriched, 421.4 nCPM)
- APC2: (cell type enhanced, 210.8 nCPM)
- NHERF1: (cell type enhanced, 55.5 nCPM)
- HPR: (cell type enhanced, 3.9 nCPM)
- PHGDH: (cell type enhanced, 54.4 nCPM)
- CYP2J2: (cell type enhanced, 77.1 nCPM)
- NT5E: (group enriched, 61.5 nCPM)
- IRX5: (cell type enhanced, 9.4 nCPM)
- ZNF98: (group enriched, 183.2 nCPM)
- FGF2: (cell type enhanced, 189.6 nCPM)
